Organism: Homo sapiens
Source: CellMarker 2.0
Tissue: Periodontium
Condition: normal

Marker genes (2):
- IGHG1 (immunoglobulin heavy constant gamma 1 (G1m marker)): experiment (PMID 35154475)
- JCHAIN (joining chain of multimeric IgA and IgM): experiment (PMID 35154475)

Cell type: Plasma cell, Periodontium
Cell Ontology: CL:0000786
Papers: Single-cell RNA landscape of the osteoimmunology microenvironment in periodontitis. Theranostics 2022 (PMID 35154475)
